Organism: Homo sapiens
Source: Alliance of Genome Resources disease annotations
Evidence codes: IAGP association of genotype and phenotype; IEA electronic annotation

Associated genes (13):
- AIFM1 (apoptosis inducing factor mitochondria associated 1): implicated via orthology, IEA based on Aifm1 (Mmu)
- CHCHD4 (coiled-coil-helix-coiled-coil-helix domain containing 4): implicated via orthology, IEA based on MIA40 (Sce)
- ELAC2 (elaC ribonuclease Z 2): implicated via orthology, IEA based on TRZ1 (Sce)
- NARS2: implicated via orthology, IEA based on SLM5 (Sce)
- NDUFA1 (NADH:ubiquinone oxidoreductase subunit A1): implicated via orthology, IEA based on Ndufa1 (Mmu)
- NDUFS1 (NADH:ubiquinone oxidoreductase core subunit S1): implicated, IAGP PMID:11349233
- NDUFS2 (NADH:ubiquinone oxidoreductase core subunit S2): implicated via orthology, IEA based on gas-1 (Cel)
- NDUFS4 (NADH:ubiquinone oxidoreductase subunit S4): implicated via orthology, IEA based on ND-18 (Dme), Ndufs4 (Mmu)
- NDUFS6 (NADH:ubiquinone oxidoreductase subunit S6): implicated via orthology, IEA based on Ndufs6 (Mmu)
- NDUFS7 (NADH:ubiquinone oxidoreductase core subunit S7): implicated via orthology, IEA based on ND-20 (Dme)
- NDUFV1 (NADH:ubiquinone oxidoreductase core subunit V1): implicated via orthology, IEA based on ND-51 (Dme), nuo-1 (Cel)
- SLC25A10 (solute carrier family 25 member 10): implicated via orthology, IEA based on DIC1 (Sce)
- TRMT5 (tRNA methyltransferase 5): implicated via orthology, IEA based on TRM5 (Sce)

Further genes annotated to more specific terms (31):
ACAD9 FOXRED1 MTFMT NDUFA10 NDUFA11 NDUFA12 NDUFA13 NDUFA2 NDUFA6 NDUFA8 NDUFA9 NDUFAF1 NDUFAF2 NDUFAF3 NDUFAF4 NDUFAF5 NDUFAF6 NDUFAF8 NDUFB10 NDUFB11 NDUFB3 NDUFB7 NDUFB8 NDUFB9 NDUFC2
NDUFS3 NDUFS8 NDUFV2 NUBPL TIMMDC1 TMEM126B

Disease: mitochondrial complex I deficiency
A mitochondrial metabolism disease characterized by a wide range of manifestations including marked and often fatal lactic acidosis, cardiomyopathy, leukoencephalopathy, pure myopathy and hepatopathy with tubulopathy. Among the numerous clinical phenotypes observed are Leigh syndrome, Leber hereditary optic neuropathy and MELAS syndrome. It can have material basis in mutations in multiple different genes, both nuclear-encoded and mitochondrial-encoded.
Identifier: DOID:0060536
Synonyms: deficiency of mitochondrial NADH dehydrogenase component of complex I; isolated mitochondrial respiratory chain complex I deficiency; isolated NADH-coenzyme Q reductase deficiency; isolated NADH-CoQ reductase deficiency; isolated NADH-ubiquinone reductase deficiency; mitochondrial oxidative phosphorylation disorder
Parent terms: is a mitochondrial metabolism disease
Child terms with annotated genes: nuclear type mitochondrial complex I deficiency (38)
